Organism: Homo sapiens
Source: miEAA, miRPathDB GO Biological process mature

microRNAs (6):
- hsa-miR-21-5p
- hsa-miR-708-3p
- hsa-miR-615-3p
- hsa-miR-548at-5p
- hsa-miR-223-3p
- hsa-miR-361-5p

microRNA set: regulation of double-strand break repair
